Melanoma and neural system tumor syndrome
Homo sapiens, Harmonizome dataset DISEASES Text-mining Gene-Disease Association Evidence Scores 2025

Set type: disease
Association: gene-disease associations from automated text-mining of biomedical literature
Measurement: association by text-mining

Genes (36):
- CDKN2A (cyclin dependent kinase inhibitor 2A)
- CDKN2B (cyclin dependent kinase inhibitor 2B)
- TERF2IP (TERF2 interacting protein)
- MC1R (melanocortin 1 receptor)
- PHLDB1 (pleckstrin homology like domain family B member 1)
- RTEL1 (regulator of telomere elongation helicase 1)
- TERT (telomerase reverse transcriptase)
- NF1 (neurofibromin 1)
- CDK4 (cyclin dependent kinase 4)
- HACD4 (3-hydroxyacyl-CoA dehydratase 4)
- MITF (melanocyte inducing transcription factor)
- BAP1 (BRCA1 associated deubiquitinase 1)
- ARF1 (ARF GTPase 1)
- KLHL9 (kelch like family member 9)
- TP53 (tumor protein p53)
- FOCAD (focadhesin)
- POT1 (protection of telomeres 1)
- MSH6 (mutS homolog 6)
- PTPRD (protein tyrosine phosphatase receptor type D)
- CTSV (cathepsin V)
- PMS2 (PMS1 homolog 2, mismatch repair system component)
- IFNW1 (interferon omega 1)
- MSH2 (mutS homolog 2)
- ATRX (ATRX chromatin remodeler)
- PTEN (phosphatase and tensin homolog)
- EIF4E1B (eukaryotic translation initiation factor 4E family member 1B)
- TSPAN17 (tetraspanin 17)
- MLLT3 (MLLT3 super elongation complex subunit)
- CIC (capicua transcriptional repressor)
- PTPN13 (protein tyrosine phosphatase non-receptor type 13)
- FUBP1 (far upstream element binding protein 1)
- LZTR1 (leucine zipper like post translational regulator 1)
- NF2 (NF2, moesin-ezrin-radixin like (MERLIN) tumor suppressor)
- DMRTA2 (DMRT like family A2)
- CDKN3 (cyclin dependent kinase inhibitor 3)
- NRAS (NRAS proto-oncogene, GTPase)
